Hyperparathyroidism, Neonatal Severe Primary
Rattus norvegicus, Rat Genome Database disease ontology annotations

Identifier: DOID:9000874
Synonyms: HYPERPARATHYROIDISM, NEONATAL SEVERE; NHPT; NSHPT; NSPH
Parent terms: is a primary hyperparathyroidism; is a Infant, Newborn, Diseases
Evidence codes: ISO sequence orthology

Genes annotated directly (1):
- Casr (calcium-sensing receptor): ISO from ClinVar PMID:11013439; ISO from CTD PMID:7916660 | susceptibility, ISO from OMIM
